Impairment of activities of daily living
Homo sapiens, Human Phenotype Ontology gene annotations

Difficulty in performing one or more activities normally performed every day, such as eating, bathing, dressing, grooming, work, homemaking, and leisure.

Identifier: HP:0031058
Parent terms: is a Constitutional symptom
Child terms with annotated genes: Impaired ability to dress oneself (4); Impaired toileting ability (4); Impaired continence (191)

Genes with this phenotype in their diseases (11):
- LGI1 (leucine rich glioma inactivated 1): developmental and epileptic encephalopathy 121 (OMIM:621475, 6/6)
- BORCS8 (BLOC-1 related complex subunit 8): neurodegeneration, infantile-onset, with optic atrophy and brain abnormalities (OMIM:620987, 4/4)
- TRPV4 (transient receptor potential cation channel subfamily V member 4): Familial avascular necrosis of femoral head (ORPHA:86820, frequent)
- ELFN1 (extracellular leucine rich repeat and fibronectin type III domain containing 1): Dursun-Ozgul neurodevelopmental syndrome (OMIM:621344, 9/9)
- CDKN1B (cyclin dependent kinase inhibitor 1B): Multiple endocrine neoplasia type 1 (ORPHA:652, very frequent)
- POLR3B (RNA polymerase III subunit B): Charcot-Marie-Tooth disease, demyelinating, IIA 1I (OMIM:619742, 4/6)
- COL2A1 (collagen type II alpha 1 chain): Familial avascular necrosis of femoral head (ORPHA:86820, frequent)
- APOE (apolipoprotein E): Alzheimer disease 4 (OMIM:606889, 2/3)
- CDKN2B (cyclin dependent kinase inhibitor 2B): Multiple endocrine neoplasia type 1 (ORPHA:652, very frequent)
- PSEN2 (presenilin 2): Alzheimer disease 4 (OMIM:606889, 2/3)
- MEN1 (menin 1): Multiple endocrine neoplasia type 1 (ORPHA:652, very frequent)

Further genes annotated to more specific terms (194):
ABCD1, ACBD6, ACSF3, ADNP, AHDC1, AKT1, ALDH18A1, ALDH3A2, ALMS1, ALS2, AP5Z1, ARSA, ARVCF, ARX, ATL1, ATL3, ATP13A2, ATXN10, ATXN2, ATXN8, ATXN8OS, AUH, BAP1, BCR, BIN1,
BNC2, CABP4, CACNA1G, CACNA1H, CAPN1, CFAP43, CHMP2B, CHRNA2, CHRNA4, CHRNB2, CLCNKB, COG5, COMT, COPB1, COQ2, CPT1C, CRH, CRKL, CST3, CYP7B1, DACT1, DDHD2, DEPDC5, DKK1, DMPK,
DNM2, DNMT1, DPH5, DPYSL5, DSTYK, EIF2AK2, ERLIN1, EXT2, FA2H, FARS2, FGFR3, FITM2, FLVCR1, FMR1, FRMD5, FRYL, FUS, FUZ, GAA, GABBR1, GABRA1, GABRB3, GABRG2, GALC, GALNT2,
GBA2, GBE1, GGT1, GJC2, GNE, GP1BB, HACE1, HEXB, HIRA, HLA-DQB1, HLA-DRB1, HMBS, HPS6, HPSE2, HS6ST2, HSPD1, HTRA1, IFT57, IGHMBP2, ISL1, JAM2, JMJD1C, JRK, KCNC3, KCND3,
KCNT1, KIF5A, KMT2B, KY, LRIG2, LRRC7, MAPK1, MNX1, MORC2, MTMR14, MYF6, MYO1H, MYORG, NAA60, NEFL, NEXMIF, NF2, NGF, NIPA1, NOP56, NOTCH2NLC, NOTCH3, PANK2, PDGFB, PDGFRB,
PEX11B, PIGF, PIK3CA, PLP1, POT1, PPFIA3, PRDM8, PSAP, RETREG1, RNF170, RNU4-2, RREB1, RSRC1, RTN2, RYR1, SACS, SALL1, SBF1, SCN4A, SCN9A, SEC24C, SI, SIGMAR1, SLC12A3, SLC1A4,
SLC20A2, SLC44A1, SLC9A6, SMARCB1, SMARCE1, SMO, SORD, SPAST, SPG11, SPG7, SPTLC1, SPTLC2, SQSTM1, STUB1, SUFU, SYNE1, TARDBP, TBCD, TBP, TBX1, TBXT, TERT, TIMM50, TOP2B, TP63,
TRAF7, TREM2, TRIO, TRMT2B, TTR, TYROBP, UBAP1, UBQLN2, UFD1, VANGL1, VANGL2, VCP, VPS13C, WASHC5, XPR1, ZC4H2, ZEB2, ZFYVE26, ZMYM2
